# sex differentiation

Organism: Homo sapiens
Source: Gene Ontology annotations
Aspect: biological process
Evidence codes: IBA biological aspect of ancestor; IEA electronic annotation; ISS sequence or structural similarity; NAS non-traceable author statement; TAS traceable author statement

The establishment of the sex of an organism by physical differentiation.

Genes annotated directly (9):
- CYP17A1 (cytochrome P450 family 17 subfamily A member 1): involved in, TAS PMID:9326943
- CDKL2 (cyclin dependent kinase like 2): involved in, TAS PMID:9000130
- CNOT9 (CCR4-NOT transcription complex subunit 9): involved in, TAS PMID:9447985
- WNT7A (Wnt family member 7A): involved in, TAS PMID:9790192
- TSPY1 (testis specific protein Y-linked 1): involved in, TAS PMID:1284595
- AMH (anti-Mullerian hormone): involved in, TAS PMID:12834017; IEA
- DMRT3 (doublesex and mab-3 related transcription factor 3): involved in, NAS PMID:10729223; IBA
- CENPI (centromere protein I): involved in, TAS PMID:8921378
- AMHR2 (anti-Mullerian hormone receptor type 2): involved in, TAS PMID:12834017; ISS

Genes annotated directly: involved in, IBA (5):
- DMRT1 (doublesex and mab-3 related transcription factor 1)
- DMRT2 (doublesex and mab-3 related transcription factor 2)
- DMRTA1 (DMRT like family A1)
- DMRTA2 (DMRT like family A2)
- DMRTB1 (DMRT like family B with proline rich C-terminal 1)

Further genes annotated to more specific terms (143):
- VEGFA (vascular endothelial growth factor A)
- IRF2BPL (interferon regulatory factor 2 binding protein like)
- KITLG (KIT ligand)
- NR5A2 (nuclear receptor subfamily 5 group A member 2)
- RARA (retinoic acid receptor alpha)
- INHA (inhibin subunit alpha)
- EIF2B4 (eukaryotic translation initiation factor 2B subunit delta)
- LHCGR (luteinizing hormone/choriogonadotropin receptor)
- INHBB (inhibin subunit beta B)
- WT1 (WT1 transcription factor)
- MSH2 (mutS homolog 2)
- NOTCH1 (notch receptor 1)
- NTRK1 (neurotrophic receptor tyrosine kinase 1)
- ZFP42 (ZFP42 zinc finger protein)
- QSOX2 (quiescin sulfhydryl oxidase 2)
- INSR (insulin receptor)
- IDH1 (isocitrate dehydrogenase (NADP(+)) 1)
- WNT5A (Wnt family member 5A)
- EREG (epiregulin)
- DNAAF11 (dynein axonemal assembly factor 11)
- CEBPB (CCAAT enhancer binding protein beta)
- PDGFRA (platelet derived growth factor receptor alpha)
- SOD1 (superoxide dismutase 1)
- SRD5A1 (steroid 5 alpha-reductase 1)
- CBL (Cbl proto-oncogene)
- FER (FER tyrosine kinase)
- ADAM15 (ADAM metallopeptidase domain 15)
- STRA6 (signaling receptor and transporter of retinol STRA6)
- MMP19 (matrix metallopeptidase 19)
- DCANP1 (dendritic cell associated nuclear protein 1)
- SOX8 (SRY-box transcription factor 8)
- MKKS (MKKS centrosomal shuttling protein)
- NPPC (natriuretic peptide C)
- TIFAB (TIFA inhibitor)
- NASP (nuclear autoantigenic sperm protein)
- AKR1C3 (aldo-keto reductase family 1 member C3)
- NR0B1 (nuclear receptor subfamily 0 group B member 1)
- C18orf63 (chromosome 18 open reading frame 63)
- SIX4 (SIX homeobox 4)
- PKD1 (polycystin 1, transient receptor potential channel interacting)
- ACE (angiotensin I converting enzyme)
- MAMLD1 (mastermind like domain containing 1)
- NR5A1 (nuclear receptor subfamily 5 group A member 1)
- NUP107 (nucleoporin 107)
- NR2F2 (nuclear receptor subfamily 2 group F member 2)
- NKX3-1 (NK3 homeobox 1)
- MIR455 (microRNA 455)
- SCX (scleraxis bHLH transcription factor)
- TEX19 (testis expressed 19)
- UTF1 (undifferentiated embryonic cell transcription factor 1)
- IRX5 (iroquois homeobox 5)
- ADGRG1 (adhesion G protein-coupled receptor G1)
- FLNA (filamin A)
- CSDE1 (cold shock domain containing E1)
- MMP2 (matrix metallopeptidase 2)
- ADAM18 (ADAM metallopeptidase domain 18)
- BMPR1B (bone morphogenetic protein receptor type 1B)
- CCND1 (cyclin D1)
- ANG (angiogenin)
- BASP1 (brain abundant membrane attached signal protein 1)
- SOX15 (SRY-box transcription factor 15)
- RBP4 (retinol binding protein 4)
- GJA1 (gap junction protein alpha 1)
- CTNNA1 (catenin alpha 1)
- NIPBL (NIPBL cohesin loading factor)
- ROBO2 (roundabout guidance receptor 2)
- TGFB2 (transforming growth factor beta 2)
- SLIT3 (slit guidance ligand 3)
- PTPN11 (protein tyrosine phosphatase non-receptor type 11)
- MEA1 (male-enhanced antigen 1)
- WNT2B (Wnt family member 2B)
- GNAS (GNAS complex locus)
- NEUROG1 (neurogenin 1)
- PRPS1 (phosphoribosyl pyrophosphate synthetase 1)
- ADAM20 (ADAM metallopeptidase domain 20)
- LEP (leptin)
- NRIP1 (nuclear receptor interacting protein 1)
- FSHB (follicle stimulating hormone subunit beta)
- CGA (glycoprotein hormones, alpha polypeptide)
- FOXF2 (forkhead box F2)
- SMAD4 (SMAD family member 4)
- SLIT2 (slit guidance ligand 2)
- SOX9 (SRY-box transcription factor 9)
- TBX3 (T-box transcription factor 3)
- CHD7 (chromodomain helicase DNA binding protein 7)
- SRD5A2 (steroid 5 alpha-reductase 2)
- ADAM32 (ADAM metallopeptidase domain 32)
- ADCYAP1R1 (ADCYAP receptor type I)
- HSD17B3 (hydroxysteroid 17-beta dehydrogenase 3)
- BOK (BCL2 family apoptosis regulator BOK)
- ADAM2 (ADAM metallopeptidase domain 2)
- SALL1 (spalt like transcription factor 1)
- LHFPL2 (LHFPL tetraspan subfamily member 2)
- TNFAIP6 (TNF alpha induced protein 6)
- ING2 (inhibitor of growth family member 2)
- AR (androgen receptor)
- LHB (luteinizing hormone subunit beta)
- EIF2B5 (eukaryotic translation initiation factor 2B subunit epsilon)
- CCDC182 (coiled-coil domain containing 182)
- CBX2 (chromobox 2)
- EIF2B2 (eukaryotic translation initiation factor 2B subunit beta)
- INHBA (inhibin subunit beta A)
- NCOA1 (nuclear receptor coactivator 1)
- LSM14B (LSM family member 14B)
- LHX1 (LIM homeobox 1)
- WNT4 (Wnt family member 4)
- ADAM30 (ADAM metallopeptidase domain 30)
- GATA1 (GATA binding protein 1)
- RBMY1B (RNA binding motif protein Y-linked family 1 member B)
- TCF21 (transcription factor 21)
- RNF38 (ring finger protein 38)
- NPR2 (natriuretic peptide receptor 2)
- FSHR (follicle stimulating hormone receptor)
- NCOA4 (nuclear receptor coactivator 4)
- KIT (KIT proto-oncogene, receptor tyrosine kinase)
- GATA3 (GATA binding protein 3)
- LRP2 (LDL receptor related protein 2)
- GATA6 (GATA binding protein 6)
- GFRA1 (GDNF family receptor alpha 1)
- AKAP8 (A-kinase anchoring protein 8)
- CASP2 (caspase 2)
- TLR9 (toll like receptor 9)
- REN (renin)
- RAB13 (RAB13, member RAS oncogene family)
- PRKACG (protein kinase cAMP-activated catalytic subunit gamma)
- HNF1B (HNF1 homeobox B)
- ADAM29 (ADAM metallopeptidase domain 29)
- FGF8 (fibroblast growth factor 8)
- FGF9 (fibroblast growth factor 9)
- FOXL2 (forkhead box L2)
- ADAM21 (ADAM metallopeptidase domain 21)
- CYP19A1 (cytochrome P450 family 19 subfamily A member 1)
- MMP14 (matrix metallopeptidase 14)
- TACR3 (tachykinin receptor 3)
- CASP3 (caspase 3)
- TFAP2C (transcription factor AP-2 gamma)
- SHH (sonic hedgehog signaling molecule)
- HYAL3 (hyaluronidase 3)
- SMAD5 (SMAD family member 5)
- ZNF830 (zinc finger protein 830)
- PTPRN (protein tyrosine phosphatase receptor type N)
- PRPS1L1 (phosphoribosyl pyrophosphate synthetase 1 like 1)
- GATA4 (GATA binding protein 4)

Identifier: GO:0007548
Parent terms: is a developmental process involved in reproduction
Child terms with annotated genes: development of animal secondary sexual characteristics (1); development of primary sexual characteristics (127); female sex differentiation (65); male sex differentiation (86); genitalia development (23)
